Organism: Homo sapiens
Source: Human Reference Atlas ASCT+B tables
Organ: allen brain
References: Siletti, Kimberly et al. 2022. "Transcriptomic diversity of cell types across the adult human brain." bioRxiv. https://doi.org/10.1101/2022.10.12.511898; https://doi.org/10.1101/2022.10.12.511898

Gene markers (4):
- EBF3 (EBF transcription factor 3)
- HTR2C (5-hydroxytryptamine receptor 2C)
- NXPH2 (neurexophilin 2)
- SLC6A5 (solute carrier family 6 member 5)

Cell type: Splat_380, allen brain
Located in: gray matter of hindbrain
